# pyridoxine 4-dehydrogenase (NADP+) activity

Organism: Candida parapsilosis CDC317
Source: Gene Ontology annotations
Aspect: molecular function
Evidence codes: IEA electronic annotation

Catalysis of the reaction: NADP+ + pyridoxine = H+ + NADPH + pyridoxal.

Genes annotated directly (1):
- CPAR2_701460 (pyridoxine 4-dehydrogenase): enables, IEA

Identifier: GO:0050236
Synonyms: pyridoxine:NADP 4-dehydrogenase activity
Parent terms: is a alcohol dehydrogenase (NADP+) activity
